2-oxoglutarate metabolic process
Xenopus laevis, Gene Ontology annotations

The chemical reactions and pathways involving oxoglutarate, the dianion of 2-oxoglutaric acid. It is a key constituent of the TCA cycle and a key intermediate in amino-acid metabolism.

Identifier: GO:0006103
Synonyms: 2-ketoglutarate metabolic process; 2-ketoglutarate metabolism; 2-oxoglutarate metabolism; alpha-ketoglutarate metabolic process; alpha-ketoglutarate metabolism; alpha-oxoglutarate metabolic process
Parent terms: is a dicarboxylic acid metabolic process
Aspect: biological process
Evidence codes: IEA electronic annotation; ISS sequence or structural similarity

Genes annotated directly (4):
- ogdhl.L (oxoglutarate dehydrogenase like L homeolog): acts upstream of or within, ISS
- kgd4.S (alpha-ketoglutarate dehydrogenase subunit 4 S homeolog): acts upstream of or within, IEA
- gpt.L (glutamic-pyruvate transaminase (alanine aminotransferase) L homeolog): acts upstream of or within, ISS
- ogdh.S (oxoglutarate dehydrogenase S homeolog): acts upstream of or within, ISS
